Gene list: UPCI-SCC-152
Species: Homo sapiens
Database: Enrichr library DepMap CRISPR GeneDependency CellLines 2023
Set type: genes whose CRISPR knockout reduces the fitness of a cancer cell line
Resource: https://depmap.org/

Genes (221):
ZNF217, PDE12, DDX19A, OR4N2, CUL2, PFDN4, RTTN, MYO18A, AKTIP, OR4D2, WDR26, ATP23, SLF2, H2AC25, CIMIP2A, GLI4, CIZ1, GATAD2A, SAMD4B, TRNAU1AP, STX4, SLIRP, GPATCH8, ALG10B, DHX35,
OR6C6, TRIM9, NAA38, KLF7, CTDNEP1, NAV1, LARP1, CITED4, NFRKB, MUC20, CEP131, LST1, TEKT4, TFAP2C, NUDT16L1, TMEM167A, CKS2, RILP, TMX2, NFKBIE, SLC25A22, RPL22L1, ZC3H13, DET1, ATXN10,
PCMTD2, GPATCH1, B3GAT3, NDUFA6, SLC38A2, ARHGAP11A, ASCC3, PRMT2, COQ2, SMIM7, RAD54L2, KHDRBS1, LENG1, TWF1, SNRNP48, SLC12A1, CLK2, ZNF513, TSC22D2, GSDMD, CLDN6, DYRK1A, CAND1, SPAG5, CIT,
KRTAP17-1, UBE4B, PSAT1, CFDP1, DYNLT2B, ZER1, COX5B, ZNF491, NUP37, ARMC10, EIF3K, COG4, IL9R, ZNF468, ASCL5, MAST1, JMJD6, PRPF39, TPRKB, ZRANB2, ZNG1A, CWF19L1, PRDM10, PSMG1, CPAMD8,
MYBL2, INS, APC, EFNA3, KMT2D, METTL15, HSD11B1, EIF3L, NFATC2IP, ZFC3H1, HEXIM1, UBE2H, PDCD6, SLC6A9, MEIOC, E2F1, CEP85, TOR2A, LUC7L2, FAAP100, KLF5, KRTAP4-3, CASC3, CCDC12, STEEP1,
PDS5A, OR4D1, MRPL50, GIGYF2, ZFP69, OR4K1, ARMH1, RNF123, NUP58, GOLGA6D, CIRSR, DCAF15, LRRC37A3, GOLGA8R, C8orf33, KIF14, ERBB2, COIL, SSBP3, CLDN19, AAAS, EPOP, SMARCD2, MKI67, NSMCE1,
SLC25A29, ODF1, BMPR1A, EXOC2, THAP12, PLEKHM1, H2AC8, HNRNPA1L2, ARPC2, H1-2, CRB2, NDUFA13, TUBB4B, BTAF1, APH1A, CDKN2AIP, MYO9B, MED15, SLC25A41, KRTAP10-9, ITGB5, KIAA1143, MED19, VEZF1, BARHL2,
BLTP2, PYURF, CD276, MATN1, DEFB129, PRKRIP1, FRG1, MED24, SOX2, TP63, FAAP20, MIX23, MZF1, SMS, MRPS27, RBM10, FOXO3, POLR2M, CWC25, STXBP3, CNIH4, NPEPPS, TACC3, ARSA, COG2,
ISYNA1, GOLGA8N, ADSS2, POM121, COA5, UQCRQ, XPR1, CD2BP2, UBE2V1, NSMCE4A, NDE1, SETD5, DROSHA, CENPX, DDA1, LCN6, TCERG1, TAF5L, ERMP1, SH3BP5L, SOWAHC
